Organism: Caenorhabditis elegans
Source: Alliance of Genome Resources disease annotations
Evidence codes: IEA electronic annotation

Associated genes (2):
- ceh-37 (Homeobox domain-containing protein;Homeobox protein ceh-37): implicated via orthology, IEA based on OTX2 (Hsa)
- ttx-1 (Homeobox protein ttx-1): implicated via orthology, IEA based on OTX2 (Hsa)

Disease: syndromic microphthalmia 5
A syndromic microphthalmia characterized by unilateral or bilateral microphthalmia or clinical anophthalmia and variable additional features that has material basis in heterozygous mutation in the OTX2 gene on chromosome 14q22.3.
Identifier: DOID:0111806
Synonyms: ANOPHTHALMIA-MICROPHTHALMIA SYNDROME; MCOPS5; MCOPS5 RETINAL DYSTROPHY, EARLY-ONSET, WITH OR WITHOUT PITUITARY DYSFUNCTION,; OTX2-RELATED SYNDROMIC MICROPHTHALMIA; syndromic microphthalmia/anophthalmia due to OTX2 mutation; syndromic microphthalmia type 5
Parent terms: is a autosomal dominant disease; is a syndromic microphthalmia
